Organism: Drosophila melanogaster
Source: Alliance of Genome Resources disease annotations
Evidence codes: IEA electronic annotation

Associated genes (11):
- CG10163 (uncharacterized protein): implicated via orthology, IEA based on Lpl (Rno)
- CG13282 (uncharacterized protein): implicated via orthology, IEA based on Lpl (Rno)
- CG18258 (uncharacterized protein): implicated via orthology, IEA based on Lpl (Rno)
- CG18641 (uncharacterized protein): implicated via orthology, IEA based on Lpl (Rno)
- CG5162 (uncharacterized protein): implicated via orthology, IEA based on Lpl (Rno)
- CG5665 (uncharacterized protein): implicated via orthology, IEA based on Lpl (Rno)
- CG6431 (uncharacterized protein): implicated via orthology, IEA based on Lpl (Rno)
- Fadd (Fas-associated death domain): marker via orthology, IEA based on Fadd (Rno)
- SERCA (Sarco/endoplasmic reticulum Ca(2+)-ATPase): implicated via orthology, IEA based on Atp2a2 (Rno)
- Tmem18 (Transmembrane protein 18): implicated, CEA (P{GD4536}unspecified) PMID:27029472
- TP53INP (Tumor protein p53 inducible nuclear protein): implicated via orthology, IEA based on Trp53inp1 (Mmu)

Disease: abdominal obesity-metabolic syndrome 1
An abdominal obesity-metabolic syndrome characterized by insulin resistance and hyperinsulinemia, dyslipidemia, essential hypertension, abdominal obesity, glucose intolerance or noninsulin-dependent diabetes mellitus and an increased risk of cardiovascular events.
Identifier: DOID:14221
Synonyms: AOMS1; dysmetabolic syndrome X; metabolic syndrome X
Parent terms: is a abdominal obesity-metabolic syndrome
